Organism: Danio rerio
Source: FishEnrichr library GO Biological Process 2018
Set type: genes annotated to a Gene Ontology biological process

Genes (11):
sys1, si:dkey-102f14, nsfb, golga7, si:dkey-27b3, arfrp1, nsfa, golph3l, rab31, blzf1, golph3

Gene list: Golgi to plasma membrane protein transport (GO:0043001)
